CSRNP3 (cysteine and serine rich nuclear protein 3)
Homo sapiens, ChEA3 tissue library, cervix

Content: genes co-expressed with the factor in samples of this tissue

Co-expressed genes (300):
MOXD1, COL21A1, ADCY8, FIBIN, DNAI3, PRR16, IL33, ALDH1A2, LRRC17, CHRM2, PRSS35, RSPO2, TENM4, RCAN2, DPP4, SPATA18, GREM1, STMN2, CORO2B, PRKG2, MFAP4, PTN, PDGFC, RXFP1, LTBP2,
NAP1L3, KIAA1755, PKIG, CLDN11, TMEM35A, SFRP1, ASTN1, CTHRC1, TMEM252, TMEM132D, MGP, EDA2R, ANK2, F2R, PDGFD, GRIA3, KLHL4, EPS8, CCL11, KRTAP1-5, SGIP1, VIM, FAP, CDH13, CASP12,
TMEM200A, PCDH10, MFAP5, XG, TMSB15A, GNA14, HYDIN2, RSPO1, TCEAL5, AKAP19, DACT1, POSTN, GPNMB, TMEM215, DACH1, ADGRL4, PCDHGA12, HSPB2, PNMA8B, ARHGAP24, GTF2A1L, SRPX2, NR2F2, CATSPERT, CCDC178,
CTSK, HSPB2-C11orf52, DOK5, SGCD, ALDH1A1, RAB9B, MIMS2, CDO1, SPOCK1, TMEFF1, LRCH2, NEFM, LUM, ACSS3, PLXDC2, BRINP1, MYO1D, MMP23A, FNDC4, MITF, MTCL3, TCEAL7, OR7E102P, HPSE2, AP000349.1,
AP000349.2, PCDHGA11, MEGF10, CALD1, IL17RD, LRFN5, NLGN1, PCDHGA3, TCF4, PCDHGB7, MDK, PAMR1, CYS1, SULF1, PDZRN3, MMP16, C14orf132, ETV1, NR0B1, MSANTD3-TMEFF1, DKK3, ST8SIA2, KCND2, OLFML3, HEPH,
TSPYL5, PKD2, STON1, MYLK, PCDHGB4, FRZB, COL14A1, PLEKHA4, PCDHGB3, H2BW2, TMEM204, TRPA1, CTSO, NDN, GPRASP2, KCNK2, MAP1B, THY1, LRRN1, SELENOP, PTGER2, PKIA, SNCAIP, BEX4, UBL3,
COL6A3, SPON2, TRIB2, LPAR1, EMILIN1, C1QTNF7, PCDH18, KCNT2, RND3, DIXDC1, MMP2, TEK, RP13-565O16.2, AC009237.11, B3GALNT2P1, THBS2, MYZAP, GSN, LRRN4CL, TSHZ3, C1QTNF5, MAGED4, ADAMTS7, PTGES3P1, PLPP4,
ZNF502, PCDHGA4, COL6A6, FAT3, LL0XNC01-240C2.1, TCEAL2, CTTNBP2, MCHR1, HMCN1, PLEKHH2, PTGDR, KIF3C, RPS6KA2, AMOT, GNG8, RNF144A, COL8A2, SPHKAP, PCDHA2, RP11-848P1.7, ASPN, PCDHB5, PALLD, PTGFR, APPL2,
MAGEL2, METTL24, OLFML1, RIN2, ABCA6, RP11-703I16.3, DCAF12L2, PDE5A, TPST1, PDPN, CNRIP1, CDH11, MMP3, RP11-798K23.5, LIMS4, RBM24, AEBP1, RHOJ, MAGEH1, NRP2, ANTXR2, ESR1, GAS2, SNAP91, COL6A1,
ISLR, HSD17B14, ABCA9, KIDINS220, EVX2, EFEMP2, HOXD13, BMPR2, MTATP6P16, TAGLN, HOXD12, STRADB, RECK, LOC100421166, PTPN21, DCN, ARMCX1, ZNF454, CLIP3, MAGED4B, LRRTM3, TMEM150C, VAT1L, SLC2A12, FAM114A1,
PCDHA6, HOXA13, FAM162B, ZNF521, DRAM1, BGN, PURG, COL6A2, MFGE8, RNF11, TAC1, CDH20, PRDM8, HS3ST3A1, ZNF711, PCDHGA2, C12orf75, MEX3B, LAYN, SNX9, COL24A1, PCDHGB2, DPYSL3, SRPX, CLIP2,
MAPK10, TRHDE, CLIC4, CYP39A1, MAP4K5, RBMXP4, TIMP2, CNTN6, SEMA3C, USP9YP21, ZC2HC1A, RET, RGL1, SNX30, SERPING1, SPOCK3, MAP1A, CCDC102B, LOXL1, RBP1, NIPAL2, CDK19, SCARB2, TP53INP1, SLC7A8
